Organism: Danio rerio
Source: Gene Ontology annotations
Aspect: biological process
Evidence codes: IBA biological aspect of ancestor; IEA electronic annotation; IGI genetic interaction; IMP mutant phenotype

Genes annotated directly (36):
- pdcd10b (programmed cell death 10b): acts upstream of or within, IGI with ZFIN:ZDB-MRPHLNO-090625-1, ZFIN:ZDB-MRPHLNO-120220-2 PMID:22182521 | involved in, IEA
- krit1 (KRIT1 ankyrin repeat containing): acts upstream of or within, IMP PMID:17531218
- naa35 (N-alpha-acetyltransferase 35, NatC auxiliary subunit): acts upstream of or within, IMP PMID:16484612
- fli1 (Fli-1 proto-oncogene, ETS transcription factor): acts upstream of or within, IGI with ZFIN:ZDB-MRPHLNO-070605-1, ZFIN:ZDB-MRPHLNO-070605-4, ZFIN:ZDB-MRPHLNO-070605-6 PMID:17125762; IGI with ZFIN:ZDB-MRPHLNO-070605-1, ZFIN:ZDB-MRPHLNO-070605-5, ZFIN:ZDB-MRPHLNO-070605-6 PMID:17125762; IGI with ZFIN:ZDB-MRPHLNO-070605-4, ZFIN:ZDB-MRPHLNO-070605-5, ZFIN:ZDB-MRPHLNO-070605-6 PMID:17125762
- stk25b (serine/threonine kinase 25b): acts upstream of or within, IGI with ZFIN:ZDB-MRPHLNO-090625-1, ZFIN:ZDB-MRPHLNO-120220-2 PMID:22182521; IMP PMID:22182521
- sestd1 (SEC14 and spectrin domains 1): acts upstream of or within, IMP PMID:17531218
- dhx15 (DEAH-box helicase 15): acts upstream of or within, IMP PMID:34654883
- hspa12b (heat shock protein family A (Hsp70) member 12B): acts upstream of or within, IMP PMID:16968741
- kdm4ab (lysine demethylase 4A b): acts upstream of or within, IMP PMID:26120059
- c1ql4l (complement component 1, q subcomponent-like 4 like): acts upstream of or within, IMP PMID:18514183
- med14 (mediator complex subunit 14): acts upstream of or within, IMP PMID:17531218
- ephb4a (eph receptor B4a): involved in, IEA
- ntn4 (netrin 4): acts upstream of or within, IMP PMID:22179604
- eng (endoglin): involved in, IMP PMID:28530658
- mib1 (MIB E3 ubiquitin protein ligase 1): acts upstream of or within, IMP PMID:11585794
- ccbe1 (collagen and calcium binding EGF domains 1): acts upstream of or within, IGI with ZFIN:ZDB-GENO-141013-2 PMID:24523457
- efnb2a (ephrin B2a): involved in, IBA; IEA
- tardbpa (TAR DNA binding protein a): acts upstream of or within, IGI with ZFIN:ZDB-GENO-170628-11 PMID:23457265; IGI with ZFIN:ZDB-GENO-170628-12 PMID:23457265; IGI with ZFIN:ZDB-GENO-170628-13 PMID:23457265; IGI with ZFIN:ZDB-GENO-170628-14 PMID:23457265; 14 more
- gdf6a (growth differentiation factor 6a): acts upstream of or within, IMP PMID:12413901
- acvrl1 (activin A receptor like type 1): acts upstream of or within, IGI with ZFIN:ZDB-MRPHLNO-041217-8, ZFIN:ZDB-MRPHLNO-060411-3, ZFIN:ZDB-MRPHLNO-060411-4 PMID:16556914; IGI with ZFIN:ZDB-MRPHLNO-060411-2, ZFIN:ZDB-MRPHLNO-060411-3, ZFIN:ZDB-MRPHLNO-060411-4 PMID:16556914; IMP PMID:16556914
- hey2 (hes related family bHLH transcription factor with YRPW motif 2): acts upstream of or within, IMP PMID:19815777
- tbx6 (T-box transcription factor 6): acts upstream of or within, IMP PMID:16607654
- dlc (deltaC): acts upstream of or within, IMP PMID:16607654
- pdcd10a (programmed cell death 10a): acts upstream of or within, IGI with ZFIN:ZDB-MRPHLNO-090625-1, ZFIN:ZDB-MRPHLNO-120220-2 PMID:22182521 | involved in, IEA
- srsf6a (serine and arginine rich splicing factor 6a): acts upstream of or within, IGI with ZFIN:ZDB-CRISPR-250626-6, ZFIN:ZDB-CRISPR-250626-7 PMID:40035560
- plekhh1 (pleckstrin homology, MyTH4 and FERM domain containing H1): acts upstream of or within, IMP PMID:17065323
- rab13 (RAB13, member RAS oncogene family): acts upstream of or within, IMP PMID:32946121
- ets1 (ETS proto-oncogene 1, transcription factor): acts upstream of or within, IGI with ZFIN:ZDB-MRPHLNO-070605-1, ZFIN:ZDB-MRPHLNO-070605-4, ZFIN:ZDB-MRPHLNO-070605-5 PMID:17125762; IGI with ZFIN:ZDB-MRPHLNO-070605-1, ZFIN:ZDB-MRPHLNO-070605-4, ZFIN:ZDB-MRPHLNO-070605-6 PMID:17125762; IGI with ZFIN:ZDB-MRPHLNO-070605-4, ZFIN:ZDB-MRPHLNO-070605-5, ZFIN:ZDB-MRPHLNO-070605-6 PMID:17125762; IMP PMID:17125762
- yap1 (Yes1 associated transcriptional regulator): acts upstream of or within, IMP PMID:28350986
- pdgfrb (platelet-derived growth factor receptor, beta polypeptide): acts upstream of or within, IMP PMID:20593033
- fli1rs (Fli-1 proto-oncogene, ETS transcription factor-related sequence): acts upstream of or within, IGI with ZFIN:ZDB-MRPHLNO-070605-1, ZFIN:ZDB-MRPHLNO-070605-4, ZFIN:ZDB-MRPHLNO-070605-5 PMID:17125762; IGI with ZFIN:ZDB-MRPHLNO-070605-1, ZFIN:ZDB-MRPHLNO-070605-5, ZFIN:ZDB-MRPHLNO-070605-6 PMID:17125762; IGI with ZFIN:ZDB-MRPHLNO-070605-4, ZFIN:ZDB-MRPHLNO-070605-5, ZFIN:ZDB-MRPHLNO-070605-6 PMID:17125762
- cbln5: acts upstream of or within, IMP PMID:18514183
- smad5 (SMAD family member 5): acts upstream of or within, IGI with ZFIN:ZDB-MRPHLNO-041217-8, ZFIN:ZDB-MRPHLNO-060411-3, ZFIN:ZDB-MRPHLNO-060411-4 PMID:16556914
- pdgfba (platelet derived growth factor subunit Ba): acts upstream of or within, IMP PMID:20593033
- map3k7 (mitogen-activated protein kinase kinase kinase 7): acts upstream of or within, IGI with ZFIN:ZDB-MRPHLNO-060411-2, ZFIN:ZDB-MRPHLNO-060411-3, ZFIN:ZDB-MRPHLNO-060411-4 PMID:16556914
- aggf1 (angiogenic factor with G-patch and FHA domains 1): acts upstream of or within, IMP PMID:40035560

Further genes annotated to more specific terms (200):
abca1a, ackr3a, adamts18, akr1a1a, alox5ap, amot, amotl1, amotl2a, amotl2b, angptl2b, angptl4, ano6, apela, apln, aplnra, aplnrb, arfgef2, arhgef7b, arhgef9b, bmpr2a, brcc3, c1galt1b, c1galt1la, c1galt1lb, calcrlb,
cald1b, camsap2b, ccm2, ccm2l, cd93, cdh13, cdh5, cds1, cep41, cfi, ciao3, colec12, cxcl8a, cxxc5a, dab2, dcbld2, e2f7, e2f8, ecscr, egfl7, eif3i, eif4e2, engl, epas1a, epha2b,
erg, esama, fbn3, fbxw11a, fbxw11b, fbxw7, fermt2, fgfr2, flt4, fmnl3, fn1a, foxf1, gata2a, gdf2, git1, glmnb, gng2, gsk3ba, hapln1b, hars, hdac3, hdac9b, hexb, hhex, hlx1,
hoxd4a, hpse, hs6st2, igfbp2a, igfbp2b, igfbp7, insra, iqsec1a, isl2a, ism1, itgb8, jmjd6, kdr, kdrl, kif11, klf2a, kmt2d, ldb2a, lgals2b, lmln, lmo2, loxl2a, loxl2b, lpar2b, lpar4,
lpar6b, marcksl1a, marcksl1b, mb, mcamb, meis1b, msna, mt2, mtbl, myh9a, myo6a, ndst1b, nkx2-5, npas4l, nr2f1b, nrarpa, nrarpb, nrp1a, nrxn3b, nup153, nus1, pald1a, pappa2, pard3ab, pdcl3,
pdgfaa, peak1, perp, pik3c2a, pkma, pkmb, pld1a, plekhg5a, plekhg5b, plpp1b, ppp1cc, ppp2r2aa, ppp2r2ab, ppp4ca, prcp, prok2, ptgs1, ptprb, ptprbl, ptprjb.1, rab11a, rack1, radil2a, radil2b, rapgef1a,
rasa3, reck, rnasel3, rnf213a, robo4, rspo1, rspo3, s1pr1, sars1, scube1, scube2, sdf4, sec14l8, sema3aa, sema3ab, sema3e, sema6ca, sh3kbp1, shc1, si:ch211-167j9.5, sirt1, slc2a1b, slc39a5, smarcal1, smo,
sox18, spns2, srfa, stat4, sytl2a, sytl2b, tal1, tbx20, tcf21, tdgf1, tek, tgfbr3, thsd7aa, tmem201, tnfrsf19, tnfrsf21, tp53, trim33l, vap, vegfaa, vegfab, wars2, wnk1a, wnt5b, yjefn3

GO term: blood vessel morphogenesis
The process in which the anatomical structures of blood vessels are generated and organized. The blood vessel is the vasculature carrying blood.
Identifier: GO:0048514
Parent terms: is a tube morphogenesis; part of blood vessel development
Child terms with annotated genes: angiogenesis (172); vasculogenesis (34); selective angioblast sprouting (2); angioblast cell migration (14); artery morphogenesis (15); venous blood vessel morphogenesis (4); retinal blood vessel morphogenesis (2); glomerulus vasculature morphogenesis (2); blood vessel lumenization (13); apoptotic process involved in blood vessel morphogenesis (4)
